Disease: Salmonella Infections, Animal
Species: Rattus norvegicus
Database: Rat Genome Database disease ontology annotations
Description: Infections in animals with bacteria of the genus SALMONELLA.
Identifier: DOID:9005099
Synonyms: Animal Salmonella Infection
Parent terms: is a salmonellosis; is a Animal Diseases
Evidence codes: IEP expression pattern; ISO sequence orthology

Genes annotated directly (9):
- Adar (adenosine deaminase, RNA-specific): ISO PMID:12228285
- Hamp (hepcidin antimicrobial peptide): ISO PMID:23390527
- Ahr (aryl hydrocarbon receptor): severity, ISO PMID:24930766
- Ifng (interferon gamma): ISO from CTD PMID:16002714
- Aicda (activation-induced cytidine deaminase): severity, ISO PMID:29743315
- Ank1 (ankyrin 1): ISO PMID:23390527
- Ido1 (indoleamine 2,3-dioxygenase 1): susceptibility, ISO PMID:24930766
- Slc11a1 (solute carrier family 11 member 1): ISO PMID:14734525
- Tlr5 (toll-like receptor 5): IEP PMID:20529359
